phagolysosome assembly
Xenopus tropicalis, Gene Ontology annotations

The process that results in the fusion of a phagosome, a vesicle formed by phagocytosis, with a lysosome.

Identifier: GO:0001845
Parent terms: is a lysosome organization; is a vesicle organization; is a organelle assembly; part of phagocytosis; part of phagosome maturation
Child terms with annotated genes: phagosome-lysosome fusion (6)
Aspect: biological process
Evidence codes: IBA biological aspect of ancestor

Genes annotated directly (1):
- srpx (sushi repeat containing protein X-linked): involved in, IBA

Further genes annotated to more specific terms (6):
- rab32 (RAB32, member RAS oncogene family)
- rab7a (RAB7A, member RAS oncogene family)
- pikfyve (phosphoinositide kinase, FYVE finger containing)
- chrna2 (cholinergic receptor, nicotinic alpha 2)
- rab34 (RAB34, member RAS oncogene family)
- rab38 (RAB38, member RAS oncogene family)
